TMEM276 (Homo sapiens): relations recorded in curated interaction databases

TMEM276 interacts with ALDH3A1 (IntAct/BioGRID) [PMID 21988832]; APEH (BioGRID) [PMID 22863883]; CLINT1 (BioGRID) [PMID 22863883]; DEGS1 (BioGRID) [PMID 26186194, 33961781]; DNAJB2 (BioGRID) [PMID 26186194, 28514442, 33961781]; DNM1L (BioGRID) [PMID 22863883]; ENTREP3 (BioGRID) [PMID 26186194, 28514442]; EPN3 (BioGRID) [PMID 26186194, 28514442, 33961781]; FXR1 (IntAct/BioGRID) [PMID 21653829]; H1-10 (BioGRID) [PMID 22863883]; H1-5 (BioGRID) [PMID 22863883]; HAO2 (BioGRID) [PMID 28514442, 33961781]; HNF1A (BIND) [PMID 14988562]; HOXA1 (IntAct/BioGRID) [PMID 32296183]; IL23R (BioGRID) [PMID 33961781]; JMJD6 (BioGRID) [PMID 22863883]; KPNA3 (IntAct/BioGRID) [PMID 32296183]; KPNA4 (IntAct/BioGRID) [PMID 25416956]; KRTAP1-1 (IntAct/BioGRID) [PMID 32296183]; KRTAP1-3 (IntAct/BioGRID) [PMID 32296183]; LGALS3 (HPRD) [PMID 10745073]; LITAF (BioGRID) [PMID 28514442, 33961781]; LRRC73 (BioGRID) [PMID 33961781]; MAPK9 (IntAct/BioGRID) [PMID 21988832]; NBPF19 (BioGRID) [PMID 32296183].
TMEM276 interacts with NMI (BioGRID) [PMID 22863883]; NOTCH2NLA (BioGRID) [PMID 32296183]; NOTCH2NLC (IntAct) [PMID 32296183]; PLXNB2 (BioGRID) [PMID 33961781]; PNMA6A (BioGRID) [PMID 33961781]; PVR (IntAct/BioGRID) [PMID 32296183]; RABGEF1 (BioGRID) [PMID 28514442, 33961781]; RNF5 (BioGRID) [PMID 33961781]; SDC1 (BioGRID) [PMID 28514442, 33961781]; SDCBP (IntAct/BioGRID) [PMID 32296183]; SEC24A (BioGRID) [PMID 22863883]; SHMT2 (BioGRID) [PMID 22863883]; SLC45A2 (BioGRID) [PMID 28514442]; STX5 (BioGRID) [PMID 33961781]; TLCD5 (BioGRID) [PMID 33961781]; TNFAIP3 (BioGRID) [PMID 33961781]; TOLLIP (BioGRID) [PMID 22863883]; TRIM67 (BioGRID) [PMID 36215168]; UBE2K (IntAct/BioGRID) [PMID 26496610, 27173435, 28514442, 33961781]; VPS26A (BioGRID) [PMID 22863883]; VPS35 (BioGRID) [PMID 22863883]; VPS36 (BioGRID) [PMID 33961781]; ZRANB1 (BioGRID) [PMID 33853758].